microRNA set: AC040173.1
Species: Homo sapiens
Database: miEAA, NPInter mature

microRNAs (29):
hsa-miR-10a-3p, hsa-miR-10b-3p, hsa-miR-129-5p, hsa-miR-139-3p, hsa-miR-142-3p, hsa-miR-143-3p, hsa-miR-144-3p, hsa-miR-152-3p, hsa-miR-190a-5p, hsa-miR-190b-5p, hsa-miR-19b-1-5p, hsa-miR-208a-3p, hsa-miR-208b-3p, hsa-miR-29a-5p, hsa-miR-29b-2-5p, hsa-miR-300, hsa-miR-301a-3p, hsa-miR-33b-3p, hsa-miR-3666, hsa-miR-381-3p, hsa-miR-455-3p, hsa-miR-4770, hsa-miR-4782-5p, hsa-miR-493-5p, hsa-miR-499a-3p,
hsa-miR-542-3p, hsa-miR-5590-3p, hsa-miR-582-3p, hsa-miR-6088
